# gga-miR-1755

Organism: Gallus gallus
Source: miRDB v6.0
Method: targets predicted by MirTarget, scored from 50 to 100; a score above 80 is most likely real

Predicted targets, score 80 to 90 (6):
LOC422929 BANP EWSR1 PABPC1 JADE2 BPIFB2

Predicted targets, score 90 to 100 (6):
DNAJA4, RORB, SLC18A2, KLHL42, PPM1D, LSM12

Transcript models since retired from RefSeq, score 80 or more (3):
- XM_015281155
- XM_015281161
- XM_015281171
